Set: PEAK EXPIRATORY FLOW
Species: Homo sapiens
Database: Enrichr library GWAS Catalog 2025
Set type: genes mapped to variants associated with a trait
Resource: https://www.ebi.ac.uk/gwas

Genes (96):
- ABHD12 (abhydrolase domain containing 12, lysophospholipase)
- ABLIM3 (actin binding LIM protein family member 3)
- ADAM19 (ADAM metallopeptidase domain 19)
- ADGRG6 (adhesion G protein-coupled receptor G6)
- ADRB2 (adrenoceptor beta 2)
- AGER (advanced glycosylation end-product specific receptor)
- ARHGEF17 (Rho guanine nucleotide exchange factor 17)
- ARMC2 (armadillo repeat containing 2)
- ASTN2 (astrotactin 2)
- ATP2A3 (ATPase sarcoplasmic/endoplasmic reticulum Ca2+ transporting 3)
- BCHE (butyrylcholinesterase)
- BMP2 (bone morphogenetic protein 2)
- BMP4 (bone morphogenetic protein 4)
- C1GALT1 (core 1 synthase, glycoprotein-N-acetylgalactosamine 3-beta-galactosyltransferase 1)
- CACNA2D3 (calcium voltage-gated channel auxiliary subunit alpha2delta 3)
- CAMK2G (calcium/calmodulin dependent protein kinase II gamma)
- CCDC91 (coiled-coil domain containing 91)
- CDC123 (cell division cycle 123)
- CFDP1 (chromatin remodeling protein CFDP1)
- CHRM3 (cholinergic receptor muscarinic 3)
- COPS2 (COP9 signalosome subunit 2)
- CYFIP2 (cytoplasmic FMR1 interacting protein 2)
- DEFB136 (defensin beta 136)
- DENND2D (DENN domain containing 2D)
- DHDDS (dehydrodolichyl diphosphate synthase subunit)
- EML3 (EMAP like 3)
- EYA2 (EYA transcriptional coactivator and phosphatase 2)
- FAF1 (Fas associated factor 1)
- FAM13A (family with sequence similarity 13 member A)
- FAM227B (family with sequence similarity 227 member B)
- FGF18 (fibroblast growth factor 18)
- FKBP4 (FKBP prolyl isomerase 4)
- GALNT12 (polypeptide N-acetylgalactosaminyltransferase 12)
- GLIS3 (GLIS family zinc finger 3)
- GSTCD (glutathione S-transferase C-terminal domain containing)
- HAUS4 (HAUS augmin like complex subunit 4)
- HLA-DQB1 (major histocompatibility complex, class II, DQ beta 1)
- HTR4 (5-hydroxytryptamine receptor 4)
- IGF1 (insulin like growth factor 1)
- IGF2BP2 (insulin like growth factor 2 mRNA binding protein 2)
- ITGA1 (integrin subunit alpha 1)
- JAZF1 (JAZF zinc finger 1)
- JCAD (junctional cadherin 5 associated)
- KCNQ5 (potassium voltage-gated channel subfamily Q member 5)
- KCNS3 (potassium voltage-gated channel modifier subfamily S member 3)
- KDR (kinase insert domain receptor)
- KRTCAP2 (keratinocyte associated protein 2)
- LRMDA (leucine rich melanocyte differentiation associated)
- LRP1 (LDL receptor related protein 1)
- LTBP4 (latent transforming growth factor beta binding protein 4)
- LY86 (lymphocyte antigen 86)
- MFAP2 (microfibril associated protein 2)
- MICAL3 (microtubule associated monooxygenase, calponin and LIM domain containing 3)
- MMP15 (matrix metallopeptidase 15)
- MN1 (MN1 proto-oncogene, transcriptional regulator)
- MSRB3 (methionine sulfoxide reductase B3)
- MTCL1 (microtubule crosslinking factor 1)
- MYPN (myopalladin)
- NEXN (nexilin F-actin binding protein)
- NNT (nicotinamide nucleotide transhydrogenase)
- NPNT (nephronectin)
- PHF13 (PHD finger protein 13)
- PID1 (phosphotyrosine interaction domain containing 1)
- PIK3C2B (phosphatidylinositol-4-phosphate 3-kinase catalytic subunit type 2 beta)
- PPP1R3B (protein phosphatase 1 regulatory subunit 3B)
- PPP6R2 (protein phosphatase 6 regulatory subunit 2)
- PRSS23 (serine protease 23)
- PSMB3 (proteasome 20S subunit beta 3)
- RARB (retinoic acid receptor beta)
- RASGEF1C (RasGEF domain family member 1C)
- RBMS1 (RNA binding motif single stranded interacting protein 1)
- RDH14 (retinol dehydrogenase 14)
- RPAP1 (RNA polymerase II associated protein 1)
- RPUSD4 (RNA pseudouridine synthase D4)
- SCARF2 (scavenger receptor class F member 2)
- SEMA3D (semaphorin 3D)
- SKAP2 (src kinase associated phosphoprotein 2)
- SLMAP (sarcolemma associated protein)
- SNRPF (small nuclear ribonucleoprotein polypeptide F)
- SPAG17 (sperm associated antigen 17)
- SPATS2L (spermatogenesis associated serine rich 2 like)
- SSH2 (slingshot protein phosphatase 2)
- STN1 (STN1 subunit of CST complex)
- TBX5 (T-box transcription factor 5)
- TEKT5 (tektin 5)
- TET2 (tet methylcytosine dioxygenase 2)
- TGFB2 (transforming growth factor beta 2)
- TGFBR3 (transforming growth factor beta receptor 3)
- THSD4 (thrombospondin type 1 domain containing 4)
- TSHZ3 (teashirt zinc finger homeobox 3)
- UQCC1 (ubiquinol-cytochrome c reductase complex assembly factor 1)
- USP3 (ubiquitin specific peptidase 3)
- VAPA (VAMP associated protein A)
- VTA1 (vesicle trafficking 1)
- WWOX (WW domain containing oxidoreductase)
- ZNF184 (zinc finger protein 184)
